# lead acetate

Organism: Homo sapiens
Source: Harmonizome dataset CTD Gene-Chemical Interactions
Set type: chemical
Association: gene-chemical associations by manual literature curation
Measurement: association by literature curation

Genes (157):
ABCB1, ACTB, ADORA1, AHR, AIFM1, AKT1, ALB, ALDOA, ALDOC, ANXA1, ANXA5, APEX1, APP, APRT, ATP6V1A, ATP6V1E1, ATP7A, BAD, BAX, BCL2, BDNF, BGLAP, BID, BMP2, CALCA,
CASP3, CAT, CBL, CCL2, CCND1, CD40, CD59, CD80, CD86, CDK5, CDK5R1, CGA, CHUK, CKB, CKM, CNP, CREB1, CRP, CSF2, CX3CL1, CYBB, CYP11A1, DAO, DDX3Y, DNMT1,
DNMT3A, DPYSL2, DRD2, EGFR, ENO1, FBL, FOS, FYN, G6PD, GAPDH, GFAP, GJA1, GNAO1, GRIN1, GRIN2A, GRIN2B, GSTA1, GSTA2, GSTA3, GSTA4, GSTM1, GSTM2, GSTP1, GUCY1B1, HMBS,
HMOX1, HPRT1, HRAS, HSPA5, HSPA8, HSPD1, ICAM1, IFNG, IGF1, IGF2, IHH, IL10, IL18, IL1B, IL6, IVD, MAP2K1, MAP2K2, MAPK1, MAPK3, MAPK8, MAPK9, MAPT, MARCKS, MECP2,
MET, NCOA2, NDUFS1, NEFH, NEFL, NEFM, NFKB1, NGF, NOS1, NOS2, NOS3, P2RX7, PDGFRA, PDIA3, PGD, POU2F2, POU4F1, PRKCA, PRKCB, PRKCE, PRKCG, PRKCI, PTGS2, PTH, PTHLH,
RAF1, RELA, S100B, SLC11A2, SLC1A1, SLC31A1, SLC32A1, SLC40A1, SLC7A10, SMAD1, SMAD5, SMAD9, SOD1, SOD2, SRC, SRR, STAR, STX1A, SYN1, SYP, TF, TGFB1, TNF, TNFRSF11B, TNFSF11,
TRPC1, TRPC4, TSHB, UQCRC1, VAMP2, VDAC1, VDR

Link: http://ctdbase.org/detail.go?type=chem&acc=C008261
